# syndromic X-linked intellectual disability 94

Organism: Rattus norvegicus
Source: Rat Genome Database disease ontology annotations
Evidence codes: ISO sequence orthology

A syndromic X-linked intellectual disability characterized by moderate intellectual disability with variable occurrence of asthenic body habitus, dysmorphic features, autistic features, macrocephaly, seizures, myoclonic jerks, and hyporeflexia that has material basis in mutation in the GRIA3 gene on chromosome Xq25.

Genes annotated directly (1):
- Gria3 (glutamate ionotropic receptor AMPA type subunit 3): ISO from CTD; ISO from OMIM; ISO from ClinVar PMID:19022251

Identifier: DOID:0060823
Synonyms: disrupted sleep-wake cycle with developmental delay and learning difficulty; GRIA3-RELATED CONDITION; MENTAL RETARDATION, X-LINKED, SYNDROMIC 29; mental retardation, X-linked, syndromic, Wu type; MRX94; MRXS29
Parent terms: is a syndromic X-linked intellectual disability
